Organism: Rattus norvegicus
Source: miEAA, miRTarBase mature

microRNAs (1):
rno-miR-181a-5p

microRNA set: Creb1
